# MOTN1

Organism: Homo sapiens
Source: Harmonizome dataset CCLE Cell Line Gene Expression Profiles
Set type: cell line
Association: gene-cell line associations by differential expression of gene across cell lines
Measurement: gene expression by microarray

cell line derived from haematopoietic_and_lymphoid_tissue (Cancer Cell Line Encyclopedia)

High expression (918):
KLRD1 GZMH UTS2 NKG7 CD2 IFNG DNAH8 CCR5 RAB37 TRAF3IP3 CD226 BFSP2 AOAH CD40LG NLRC3 CXCR6 GPR15 IL17A CXCR3 SKAP1 DAPK2 IL12RB1 TOGARAM2 NMUR1 RASAL3
TRAV20 DRC2 ARHGAP10 SLC38A12 CD101 GTSF1L QTMAN HEATR9 LAG3 PSTPIP1 IL12RB2 TRAV16 CCL5 TBX21 GZMK GNLY STAT4 CD160 DCP1B FASLG CTDSP1 SMARCAL1 LOC283588 CD244 KCTD7
FCHSD1 GPR88 RNF166 TBC1D2B FAM53B AKNA COLQ HLA-DRB6 NMRK1 STPG1 MBP C18orf54 ZNF490 CBX7 OSTF1 RAB8A TNFRSF1B MYO1F STRADA TBC1D10C ARSG ITPRIPL1 SLC9A5 ZNF142 FYN
NISCH PGBD2 BECN1 DENND1C CCDC102A ATXN7L3 TBC1D25 ATXN1 ELF4 HSPA1L HLA-DRA SH3BP1 H6PD PLEKHO2 SMIM43 IKZF1 ST6GALNAC6 CCDC88B HCLS1 UBE2Q2 HELZ TOX2 RASSF1 PRDM8 HCST
MCF2L2 ADAM8 ZNF767P PDE4A CYTH4 SH2D1B GPR171 KLRC3 PP12613 APBA1 NCR1 CD4 ARHGAP25 JAKMIP1 DOK2 ILDR1 FAM209A MYCBPAP GZMA TRAV17 TRAV8-6 GPR25 APOBR KLRB1 EOMES
MAST3 LINC00324 KCTD18 IL2RB VCF1 FMNL1 ZNF831 CHST12 RAB27A ITK SLA EML3 FDX1 MTX3 MRPL10 POLR3GL AMZ2 ACBD4 CPPED1 ARHGEF1 ARID5A MYO9B RBL2 INPP4A ANGEL2
RASSF5 HDAC3 CAGE1 PIK3CD UCN CCR3 ADGRE5 KCNK5 LOC100505564 GZMM UBASH3A LCP2 KLRC4 LOC100505609 CTXN3 CNBD2 LOC284632 GAB3 JAML GBP5 TRAC S1PR5 SPATA13 TRAV13-2 NCALD
CD96 RORA ASXL2 CDC42SE2 TNFRSF25 DHX8 OTOF CSGALNACT1 STK10 ARHGAP30 GALM NCR3 FAM89B LINC00852 AGO4 CD74 ALOX5AP SUN2 DORIP1 BHLHE40 RBPJ ARAP1 CLDND1 FCGR3B EVC2
IL16 CIMAP2 DTHD1 PMCH PLG HUWE1 CORO7 BEND4 AKIRIN2 TTLL1 TLL1 FYB1 EHBP1L1 PTPRC OSBPL7 B3GALT4 SMCO4 EED FGD3 ZAP70 AUH PPP6R2 FGR FLJ32255 CLEC2D
HLA-DRB1 DDHD1 RIPK3 APOL3 BTN3A2 S100PBP RNF157 YJU2B TNFRSF8 SNX29 WAS PSD4 ITGAL PRKCH EZH1 NAA40 SAYSD1 KCNH4 YPEL3 AAK1 GPR68 RASGRP4 GPRIN3 PPP1R21 DIP2A
ABI3 HOXB4 KLRG1 IPCEF1 HOPX USP20 LINC00427 COTL1 TEPSIN RAP1A HMGN4 LOC401320 TRERF1 ACTR3 SH3BP2 TMC8 ARAP2 TRAPPC10 CCDC88C PIK3R5 CTSW SYTL3 PLEKHF1 SGMS1 SATB2
PYROXD2 FAM167A ASXL1 IDUA PRF1 ZNF672 RALGDS FAXC FTCDNL1 HIPK2 IRAK4 TRAPPC2 C2orf42 SEPTIN1 LOC100289092 SPSB3 HLA-DQB1 ARPC2 FLT3LG ZNF692 ASF1B RETREG3 CTRL CLDND2 FLOT2
TSEN54 PSMB8 ATXN7 PROK2 LOC100506047 CPB1 CD8B LOC401463 PPP1R16B ACTN3 THEMIS FRAT1 MADD BICRAL SH2B1 SCYL3 CCR1 SASH3 SLC25A20 ADGRG5 HCG26 PPP1R18 HIF1AN SH2D2A CFLAR
MYO1G MAP3K3 SNRK TYK2 HLA-J EIF4E3 PUM2 PEX14 EHD1 PCP2 SEPTIN6 STK17B NAAA GNPTAB PLD1 PDE7A CACNA2D4 RAPGEF1 EPCIP-AS1 ARMC2 PTPN22 CD247 DCAF8 LOC644794 CELF2
PPM1M IL12A SEMA4D SH2D3C GZMB LAX1 CXCL13 STX11 TTC39C ZFYVE28 SPEF2 PM20D1 GPR174 IL23R PPP1R12A C1orf162 ZBTB12 SLC25A53 TRIM66 GLB1 CEACAM21 GPSM3 ATP2B4 HOXB9 BMF
CIDEB SH2D1A KBTBD3 SLC1A4 PPM1N DDIT4L CTLA4 ADCY4 IL26 FAM209B CCNDBP1 HERC1 PRKACB TEX12 YPEL1 HHLA2 TRBC2 CXorf65 SLC14A2 TMEM94 ELOVL4 HIPK1 PRSS30P HLA-DMA COQ8A
ZNF319 SETBP1 MMP25 VPS39 BTN3A3 TRIM69 PAG1 PCSK7 DEFB121 MVB12B TRAT1 PRRC2B ZFP57 TNFSF14 ASB16-AS1 RNPEPL1 EVL HPS1 SCAND2P LOC100131564 MBNL1 IRF2 REEP5 RGL4 ABCD2
LIMD2 LCAT P2RY8 IKBKB FLNB-AS1 RPS6KA5 OGT PHF21A P2RY10 MAP3K4 COL9A2 ITGB7 SPINK6 TPRG1 P2RY13 CYB561D1 CC2D1A N4BP2L2-IT2 TMOD4 CBLB VPS13D CCR9 PPP3CB ASB2 PTPRJ
VPS26C SIGLEC17P TICAM1 FSIP1 GNGT2 PBX4 PHYKPL OTOGL MAP4K1 NOVA2 MIIP ZNF564 ULK3 GNRH1 MSS51 NLRP1 SPACA1 GBP2 MTM1 TSPAN33 MIR29C CCL1 MTCP1 TMEM71 AKAP8
TTC38 HMGN5 PRDX5 TTLL13 LOC374443 ENTPD1 GOLGA2P5 MYO3B SCML4 IL2RA COL6A5 PDZD9 ASB8 ELMOD3 CCDC178 BORCS5 ADA WNK1 GPR132 RGS14 RNF34 AP1M1 HSH2D TRIM26 HLA-DPB1
PRKCB CYBC1 IL2RG ZNF524 SEC31B RAD9A NFATC3 AGFG2 GIMAP6 HERPUD2 DYRK1A PIK3R6 CMTM6 SIK3 SPAG5-AS1 LCK MAT2B LOC100129104 BTN3A1 NINJ2 PRORSD1P CDK5RAP3 CLEC12B IL4 TRBV25-1
PREX1 KIZ IQSEC1 LOC283693 MSN MEIG1 ITGA4 CST7 HLA-DMB RAB33A CORO1A KBTBD4 NCAPH NLRC5 ATP12A LPXN TUBGCP2 GLE1 ZBTB37 ABCC10 CCR4 SHISA5 RANBP9 LOC155060 BATF3
CSNK1G1 ST3GAL1 TBC1D14 LOC643733 ZNF609 FAM193B NAIF1 TNIP3 P2RY12 TUBGCP6 TECPR1 UCP3 P2RY14 HLA-DOA ZNF653 FGFBP2 PTPRN2 SHISAL2A ARSA SBF1 STYK1 EFCAB12 HLA-E SMAP2 GIT2
ZNF821 SLC35D1 WIPF1 TMPRSS3 ADD1 CYLD ATP6V0A2 TERF2IP PPP1R3A AGAP2 CAMK1 DIAPH1 HAVCR2 ICOS ATXN7L2 LOC100505478 MRFAP1L1 HLA-DPA1 PSMB10 TAB1 NICN1 IFNLR1 CDKN2D RNF38 SMARCA2
CD2BP2 ANKRD34A CCDC120 CRADD DCAF7 NAA60 CREB3L3 HACD4 GGA2 WDR37 MOB3A STAT5B C5orf47 HNRNPLL IRF1 FAM32A CAPN15 INTS6-AS1 RELL2 TP73 TTC13 CYTIP TSC22D4 DCAF1 KIFAP3
SLA2 SIN3A ATXN1L TMUB2 CD86 MLLT6 SLC25A42 CD48 TKFC ABTB1 PRDM2 LCP1 RUNX1 ABHD15 ETV2 PARP15 SCAMP2 KMT2A ATXN7L1 CDYL2 LOC100506459 CD6 GMFG PTPN18 PPARA
SAFB2 LTB4R ARL6IP5 HIC1 PTP4A2 TMIGD2 BCOR LTBP4 THBS4 KCNE5 CYP27B1 AKAP13 COPG2 DRC9 MAP3K20-AS1 TNIK PPP6R1 RUNDC1 ZNF862 SRGAP2 CERK CCR7 MACC1 HECA CLEC12A
PITPNM1 PDE1B HYCC2 TNFRSF11A GYG1 STN1 TATDN2 TMEM106A MARF1 STARD9 MAPK1 SLC66A3 UBALD2 CLRN1 ADHFE1 SAXO4 SLAIN1 RAB26 SPINK13 CCDC97 GIMAP8 CARD8 CRYGS ITPR1 RIN3
SLAMF6 CRY2 SERPINA12 GFI1 SRF FNIP2 LSM6 VPS26B DGKQ ARHGEF3 GIMAP4 CMTM7 APBA3 ACOT12 CCDC28A LRRC63 AGER GHDC RC3H1 HDAC10 FAM76A TMEM198B MIR155HG GRK2 CYB561A3
SPOCK2 ANKRD44 ZBTB48 DOK1 UBA3 C2CD2L LIME1 FLJ41757 NBEAL2 ADSS2 PPP1R10 RAB29 LSP1 CLK1 GAK COMMD3 SLC12A6 DOCK2 FAM47A PIP5K1C ALDH8A1 BEST4 THAP3 CD53 ABHD18
RORB TRANK1 WDR26 UBXN1 PCBP1 RPA2 SRM FAM107B SLC46A3 LY9 HP1BP3 TAP1 RAB8B USP37 IDO2 WDR83 NAA80 TADA3 DGKE FBXL17 MIF4GD PEBP1 TUT7 RFX5 PITPNC1
LOC286178 GRAP2 GVINP1 RNF213 TRAF1 CSN1S1 MEI1 PLAAT4 PHF8 STARD6 RXRB NTRK2 MRI1 CD8A IRF5 PIF1 MSC CYFIP2 FREY1 SYNRG GPR18 CSAD HDAC7 CALHM2 SZT2
LRRN3 EPC1 PCDH15 DNAJC4 ARHGAP45 CCR2 FGL2 TSPOAP1 TCIRG1 STAMBPL1 LRRC8C-DT PABIR1 MZT2A LAMB2P1 ARPC5 IQGAP2 WDR82 HYAL3 ADCY7 EIF4EBP2 FBXL3 C16orf54 LOC728175 PSME3IP1 MTHFSD
ZNF335 MAP3K14 MLC1 ST8SIA4 YPEL2 C9orf78 CYP21A2 CLUHP3 ANKRA2 SF3B1 PPP1R9B BRD10 MAF GIMAP1 LGALS8-AS1 UBA7 AMT RRN3P2 PPP3CC BLK TTC28-AS1 INSL3 HBD TMEM143 GIMAP7
FAM78A FLI1 SYCP3 CYTH1 LRRC8C ITGB1BP2 WWC3 DUSP16 DPH7 DCAF11 CARINH KIF21B MAU2 LRRIQ3 XYLT1 CCDC85A MED18 SERPINC1 LILRB1 LOC100049716 ANKRD13D CMTM3 CBFB PCED1B VRK3
SREK1IP1 SEC14L3 ZFC3H1 RNF4 TP63 DCAF17 JAK3 TAAR2 SAP30L SYNJ1 STK36 FBXO4 PPIEL ARIH2 NRROS DNAH1 SP140 ALDH16A1 PPP2R5A RRP1B TRIR TEP1 BRICD5 ZNF169 CCDC146
GTF3A TTC29 ARPC4 SPG11 PIK3CG FHIP2B HENMT1 CRLF3 TBCD CRTC2 KIF13B PPEF2 LOC286370 EIF2D PDP2 MICAL1 SLX4 KHDC1

Low expression (312):
SPG7, BBS2, RNF141, TIMM9, CLIC4, NDUFB9, RPLP2, PSMA3, MORF4L2, UBE2F, IFNGR2, ZYG11B, PPP1R26, BAZ2B, LUZP1, SYPL1, ANKRD11, GMFB, APOOL, FAN1, PEX10, RAB3GAP1, CUX1, SLC25A13, WDR12,
PTPN12, RBFOX2, SPR, GADD45A, USP6NL, KTN1, ITM2C, B4GALNT4, PSMB5, TRIQK, ZNF44, MBTPS2, ACTR10, YWHAE, FZD5, PRRG1, ARMCX5-GPRASP2, ANP32CP, IFT22, MICAL3, LRATD2, B9D1, GLUL, MRPL17, CHID1,
ZFYVE21, UBE2E1, SBF2, NUDT13, TTC12, EHBP1, ZNF573, GNA11, ABI2, LGALSL, ZDHHC21, CXXC5, USP54, INPP5J, AURKAIP1, PEMT, RGMB, DPCD, CRK, PANK1, OCRL, DNMT3B, FLNB, PCGF2, KANK1,
ITCH, KLF10, MED31, TMEM9, BOD1, TUFT1, NDUFS1, COA7, IPO7, TAF2, LIPC, AGFG1, PIK3C2A, NCKAP5L, CST2, SMAD5, SCO1, MRPL13, DEXI, EPHX1, KIF9, LGMN, PPME1, C1orf159, TOP1,
SGIP1, JKAMP, DNAJC25, ANAPC13, USP40, RETSAT, ITSN1, COPB1, DRC8, TRIM32, TSPAN3, FAM234A, KCTD3, CNIH1, NUDC, PRPSAP2, PDHX, MNS1, KLHL11, MOK, DLG5, SCAMP4, DVL1, QSER1, ZNF823,
EI24, CALU, FAM91A1, MAGEF1, LRP6, HEBP1, NAMPT, PFDN4, TBL1XR1, SWAP70, TTC8, TRMT5, ZDHHC9, CHLSN, STK3, PEPD, LOC100506014, TSR1, TSC22D1, WDR73, AHCY, DUSP3, SNAPC1, DECR2, TTC23,
CNOT12, TLCD3A, C1orf198, TCEAL1, UGGT2, RIPOR1, APLP2, KIF16B, TRIM44, PGM3, ZNF260, FKBP14, CDK16, DYNC2LI1, LRRC3, INPP5A, DRC4, B3GALT6, TNPO1, SPINK4, ADGRF5, FZD1, ATP6V1B1, GPT2, GTF2IRD1,
ZMYM4, WDPCP, TMEM11, IFT54, ESF1, ALS2, ANKRD50, TMEM67, ADCY6, ZBTB8A, ZNF222, ZNRF3, DBN1, SNX8, RAPH1, ZNF416, CAPN5, RAB1A, COPS8, ZNF419, SFMBT1, FNDC3B, TNNC2, CFAP107, TMEM231,
TDRD10, EIF4E2, C17orf78, AMMECR1, TNFRSF21, NECTIN3-AS1, ID3, MCFD2, ZNF223, P4HA2, TEAD4, ZBTB18, TENM2, SPIN3, ZSWIM7, GAB1, ADGRA3, FAM234B, KDELR3, LMLN, SQLE, MAP4K3, TBC1D8, CCDC50, PIK3CB,
RFX4, BTBD7, COQ2, ZNF440, MAPK7, AP2A2, LGI1, CDC42EP2, CST3, FMNL2, TCF7L2, IQGAP3, DOCK7, GSG1, TSPAN4, IQSEC2, ZNF562, SH3RF1, SLC33A2, NLN, EIF5B, TFG, ARHGEF10, PTGR2, DOCK3,
GRAMD4, IFTAP, CPNE2, FADS1, ATP1B1, EVX1, LYSET, CA8, IQCK, SENP3, YIPF6, RPGRIP1L, PTK2, PSMA1, TLL2, CHCHD6, ARPC1A, ZNF234, CTPS2, NPC2, PGRMC1, EXD2, LAMC1, KIAA0753, GALE,
GTF2H1, NUDT12, GTF3C4, PALS1, SVIL, ASB13, KRT3, WASF1, PYGL, UGCG, SLC31A1, ACTN1, LIMS1, SOX4, HES1, RAI14, ZNF468, CD2AP, ARMC9, WARS1, SUN1, RIMKLB, PALS2, RHPN2, C1orf174,
FDX2, FTH1, CUL3, CMA1, EGR1, DIRC1, GFOD1, SIAE, GSTZ1, TBC1D12, PIK3R2, PDGFRB
